ELF2 (E74 like ETS transcription factor 2)
Homo sapiens, RegNetwork

Targets (5):
RUNX1, EIF2AK2, VCP, LMO2, TEK
